Organism: Drosophila melanogaster
Source: Gene Ontology annotations
Aspect: biological process
Evidence codes: IBA biological aspect of ancestor; IEA electronic annotation

Genes annotated directly (5):
- Mvl (Malvolio): involved in, IEA
- Ctr1A (Copper transporter 1A): involved in, IEA; IBA
- ATP7 (ATP7): involved in, IEA
- Ctr1B (Copper transporter 1B): involved in, IEA; IBA
- Ctr1C (Copper transporter 1C): involved in, IEA; IBA

GO term: copper ion transmembrane transport
The directed movement of copper cation across a membrane.
Identifier: GO:0035434
Synonyms: copper cation transmembrane transport; copper ion membrane transport
Parent terms: is a copper ion transport; is a monoatomic cation transmembrane transport
Child terms with annotated genes: plasma membrane copper ion transport (2); copper ion export (1)
